Organism: Homo sapiens
Source: Enrichr library BioPlex 2017
Set type: proteins that physically interact with the named protein or belong to its complex
Resource: http://bioplex.hms.harvard.edu/

Genes (14):
C5AR2, COG7, DPEP1, EIF2B5, GBA2, INTS1, INTS12, OSBPL3, OSBPL6, PICK1, RABGGTA, THADA, XPO4, XPO6

Set: ILVBL
